Organism: Mus musculus (genes given as human orthologs)
Source: ChEA3, literature ChIP-seq library
Content: genes bound by the factor in one published ChIP-seq study

Putative targets (31):
ARHGAP18, ASB4, BAALC, BLOC1S5, CCDC32, CD247, CHL1, FREM1, H2AC8, H2BC26, H2BC3, HMMR, HOXA1, IDH2, KAT6B, LIN28B, MED19, MEIS1, MIEF1, MYNN, NGDN, OTX1, PDGFRA, PDPK1, PLEKHH2,
POLR1H, RSBN1, SEPHS1, TSHZ1, TUBB4B, ZFHX4

Experiment (factor, PMID, method, cell type, species): HOXA2 22223247 CHIPSEQ E115EMBRYO MOUSE
